Curated Gene Ontology annotations of one organism
Evidence codes: IDA direct assay; ISS sequence or structural similarity

GTPase activity (molecular function, GO:0003924)
- L (RNA-directed RNA polymerase L): enables, ISS

host cell cytoplasm (cellular component, GO:0030430)
- P (Phosphoprotein): located in, ISS
- L: located in, ISS

host cell endomembrane system (cellular component, GO:0033645)
- M (Matrix protein): located in, ISS

host cell membrane (cellular component, GO:0033644)
- G (Glycoprotein): located in, ISS

host cell nuclear membrane (cellular component, GO:0044200)
- M: located in, ISS

virion membrane (cellular component, GO:0055036)
- M: located in, ISS
- G: located in, ISS

negative stranded viral RNA replication (biological process, GO:0039689)
- L: involved in, IDA PMID:565417

Organism: Sprivivirus cyprinus
